Acute Inflammatory Response (GO:0002526)
Homo sapiens, Enrichr library GO Biological Process 2026

Set type: genes annotated to a Gene Ontology biological process
Resource: http://www.geneontology.org/

Genes (31):
- AHSG (alpha 2-HS glycoprotein)
- ANO6 (anoctamin 6)
- APCS (amyloid P component, serum)
- APOL2 (apolipoprotein L2)
- C2CD4A (C2 calcium dependent domain containing 4A)
- C2CD4B (C2 calcium dependent domain containing 4B)
- CD6 (CD6 molecule)
- CEBPB (CCAAT enhancer binding protein beta)
- CRP (C-reactive protein)
- CTNNBIP1 (catenin beta interacting protein 1)
- ELANE (elastase, neutrophil expressed)
- F3 (coagulation factor III, tissue factor)
- F7 (coagulation factor VII)
- IL10RB (interleukin 10 receptor subunit beta)
- IL1RN (interleukin 1 receptor antagonist)
- IL22 (interleukin 22)
- IL22RA1 (interleukin 22 receptor subunit alpha 1)
- IL6 (interleukin 6)
- IL6R (interleukin 6 receptor)
- INS (insulin)
- ITIH4 (inter-alpha-trypsin inhibitor heavy chain 4)
- LBP (lipopolysaccharide binding protein)
- MBL2 (mannose binding lectin 2)
- NLRP6 (NLR family pyrin domain containing 6)
- NPFF (neuropeptide FF-amide peptide precursor)
- ORM1 (orosomucoid 1)
- ORM2 (orosomucoid 2)
- PLSCR1 (phospholipid scramblase 1)
- SIGIRR (single Ig and TIR domain containing)
- TNFSF4 (TNF superfamily member 4)
- VNN1 (vanin 1)
